Life stage: 512 min post first-cleavage Ce
Species: Caenorhabditis elegans
Database: WormBase development annotations
Description: The time period encompassing the 512nd minute post first cleavage at 20 Centigrade with respect to Sulston's lineage tree.
Identifier: WBls:0000623
Parent terms: is a occurrent; is a C. elegans life stage occurring during 2-fold embryo; part of 2-fold embryo Ce

Genes expressed at this stage: WBPaper00040986 (56):
mab-5, cnd-1, ceh-43, dsl-1, alr-1, ceh-21, moe-3, lin-39, F21D5.9, C25D7.10, ceh-16, nhr-49, unc-130, dhhc-10, elt-1, die-1, nhr-23, pha-4, nhr-68, rad-54.L2, lin-26, nhr-69, ttx-3, pgp-3, lsy-27,
sup-37, nfyb-1, glp-1, tbx-8, eor-1, fkh-4, egl-27, elt-6, tps-2, madf-10, saeg-2, rbm-26, C50F7.5, swsn-7, cdc-5L, R144.3, myrf-2, pal-1, nhr-171, ama-1, cep-1, attf-4, ges-1, ceh-6, gadr-1,
ceh-41, egl-5, zip-8, sdz-28, nhr-25, mnm-2
